Gene list: regulation of dna recombination
Species: Homo sapiens
Database: Harmonizome dataset GO Biological Process Annotations 2015
Description: Any process that modulates the frequency, rate or extent of DNA recombination, a DNA metabolic process in which a new genotype is formed by reassortment of genes resulting in gene combinations different from those that were present in the parents. (Gene Ontology, GO_0000018)
Link: http://amigo.geneontology.org/amigo/term/GO:0000018
Set type: biological process

Genes (54):
- ALYREF (Aly/REF export factor)
- APLF (aprataxin and PNKP like factor)
- BCL6 (BCL6 transcription repressor)
- BLM (BLM RecQ like helicase)
- CD28 (CD28 molecule)
- CD40 (CD40 molecule)
- CHEK1 (checkpoint kinase 1)
- CLCF1 (cardiotrophin like cytokine factor 1)
- EXOSC3 (exosome component 3)
- FIGN (fidgetin, microtubule severing factor)
- FIGNL1 (fidgetin like 1)
- FOXP3 (forkhead box P3)
- IFNG (interferon gamma)
- IL10 (interleukin 10)
- IL2 (interleukin 2)
- IL27RA (interleukin 27 receptor subunit alpha)
- IL4 (interleukin 4)
- IL7R (interleukin 7 receptor)
- KPNA1 (karyopherin subunit alpha 1)
- KPNA2 (karyopherin subunit alpha 2)
- LIG3 (DNA ligase 3)
- MLH1 (mutL homolog 1)
- MRE11 (MRE11 double strand break repair nuclease)
- MSH2 (mutS homolog 2)
- MSH3 (mutS homolog 3)
- MSH6 (mutS homolog 6)
- NDFIP1 (Nedd4 family interacting protein 1)
- NSD2 (nuclear receptor binding SET domain protein 2)
- PARPBP (PARP1 binding protein)
- PAXIP1 (PAX interacting protein 1)
- POLQ (DNA polymerase theta)
- PPP4C (protein phosphatase 4 catalytic subunit)
- PPP4R2 (protein phosphatase 4 regulatory subunit 2)
- PRDM9 (PR/SET domain 9)
- RAD18 (RAD18 E3 ubiquitin protein ligase)
- RAD50 (RAD50 double strand break repair protein)
- RAD51 (RAD51 recombinase)
- RAD51AP1 (RAD51 associated protein 1)
- RPA2 (replication protein A2)
- RTEL1 (regulator of telomere elongation helicase 1)
- SIRT6 (sirtuin 6)
- SMARCAD1 (SNF2 related chromatin remodeling ATPase with DExD box 1)
- SPIDR (scaffold protein involved in DNA repair)
- STAT6 (signal transducer and activator of transcription 6)
- SUPT6H (SPT6 homolog, histone chaperone and transcription elongation factor)
- TBX21 (T-box transcription factor 21)
- TERF2IP (TERF2 interacting protein)
- TEX15 (testis expressed 15, meiosis and synapsis associated)
- TGFB1 (transforming growth factor beta 1)
- THOC1 (THO complex subunit 1)
- TNFSF13 (TNF superfamily member 13)
- TNFSF4 (TNF superfamily member 4)
- UBE2B (ubiquitin conjugating enzyme E2 B)
- ZRANB3 (zinc finger RANBP2-type containing 3)
